Organism: Homo sapiens
Source: Biocyc, Enrichment Map gene sets

Genes (25):
PLCH2, PIP5KL1, PLCB3, PLCD1, PLCG2, PLCB2, PI4KB, PLCE1, PIP4K2A, PI4K2B, PIP5K1C, PLCD4, PLCH1, PI4K2A, PLCB1, PIP5K1A, PLCD3, CDIPT, PLCG1, PLCZ1, PIP4K2B, PLCB4, PIP5K1B, PIP4K2C, PI4KA

Pathway: D-myo-inositol (1,4,5)-trisphosphate biosynthesis
Identifier: PWY-6351
